regulation of ribosomal protein gene transcription by RNA polymerase II
Schizosaccharomyces pombe, Gene Ontology annotations

Any process that modulates the frequency, rate or extent of the synthesis of RNA from ribosomal protein genes mediated by RNA polymerase II.

Identifier: GO:0060962
Synonyms: regulation of ribosomal protein gene transcription from RNA polymerase II promoter
Parent terms: is a regulation of transcription by RNA polymerase II
Child terms with annotated genes: positive regulation of ribosomal protein gene transcription by RNA polymerase II (4)
Aspect: biological process
Evidence codes: IEA electronic annotation

Genes annotated directly (2):
- fhl1 (DNA-binding forkhead transcription factor for ribosomal proteins Fhl1): involved in, IEA
- ifh1 (TOR signaling pathway transcriptional corepressor Ifh1): involved in, IEA

Further genes annotated to more specific terms (2):
- sfp1 (transcription factor Sfp1)
- tor2 (TORC1 serine/threonine protein kinase Tor2)
